Organism: Caenorhabditis elegans
Source: ChIP-Atlas target genes
Method: ChIP-seq peaks within 1 kb of the transcription start site, averaged over public experiments; at most 1,000 genes are listed

Genes ranked by mean peak score (961):
C55C3.8, frm-5.2, C26H9A.3, Y57G11C.8, C53C11.4, F39E9.14, ZK1053.2, srh-246, Y80D4G.2, clec-9, Y62E10A.3, Y8A9A.2, Y51B9A.5, trf-2, Y57G11C.1130, Y71A12B.12, unc-82, pck-2, K08D8.6, K08D8.1, Y41E3.13, sre-47, fbxa-75, fbxb-58, ugt-24,
C49A9.6, F44E5.4, clec-223, ins-39, Y62H9A.7, ftt-2, T27A8.7, clc-23, Y54B9A.1, Y47H10A.4, K08E7.8, tasp-1, rnf-113, K01G5.10, his-68, his-67, alg-5, T13G4.4, egas-1, rpl-3, his-65, his-57, his-47, rgs-8.2, Y1A5A.1,
C36E8.6, his-66, his-58, rgs-8.1, spcs-3, K12H4.5, cyp-31A2, elk-2, sdz-19, asp-19, srt-28, C24B9.3, Y105C5A.10, Y23H5B.3, Y39E4B.6, bet-2, K12H4.3, tos-1, ZC262.7, irld-1, fbxa-221, str-52, srbc-20, B0284.3, C04A11.5,
his-48, klp-6, ZK1248.17, H41C03.3, Y43F8B.2, cdc-48.1, K12H4.6, snf-7, T13C5.6, C14F11.7, rpl-35, nurf-1, hil-7, miz-1, his-62, his-61, clec-175, Y18D10A.4, Y81B9A.2, T02E1.2, srsx-6, Y61B8B.3, epn-1, egg-5, tag-340,
nhl-2, Y54G11A.2, serp-1.1, Y71G12A.5, tub-2, F57G12.1, hsp-16.49, hsp-16.11, R107.5, cls-2, F55C5.17, cbp-1, T24B8.3, his-6, his-5, rpl-15, K11H12.8, K11H12.1, sms-2, C06A1.6, C53H9.4, snt-5, sre-23, hsp-16.1, his-50,
his-49, his-28, his-27, egl-30, puf-9, atat-2, Y22D7AL.10, hsp-60, spc-1, drap-1, pqn-51, K11D12.14, din-1, hsp-1, iff-2, F54C9.14, K06C4.1, F07B7.8, ints-8, lin-66, srv-21, Y17G9B.5, rpl-18A, his-18, his-17,
mrps-28, scpl-3, F13C5.2, eat-16, frpr-13, his-32, his-31, gcy-33, cpr-9, frm-7, set-16, drr-2, kola-3, F09C8.2, F55A11.6, cyc-2.1, gei-4, dpy-23, nhr-141, arr-1, tent-5, hsp-3, C15H9.5, nhr-1, srz-32,
mrck-1, epg-7, lin-59, kin-29, lsm-6, his-4, his-3, Y105C5A.1, twf-2, oac-12, unc-14, mpk-2, Y105C5A.1272, Y105C5A.1268, gsa-1, tba-1, cox-5B, clec-196, Y59A8B.24, M02F4.2, sec-15, C28G1.2, wdr-83, vps-25, F58D5.5,
chd-7, mif-4, ipla-6, Y53G8AM.2, spe-15, mdl-1, mtm-3, col-181, mig-38, F40F11.3, chst-1, C41C4.9, mdt-26, Y41D4B.4, rps-28, rps-3A, ifet-1, his-64, his-63, ZC506.1, Y111B2A.12, epc-1, let-70, klc-1, atg-7,
syd-2, F55G7.1, lgg-2, unc-112, madd-3, K07C5.13, R11.4, ecps-1, atx-2, cfim-2, ets-5, ppm-2, cye-1, cebp-1, ife-3, B0348.10, fzr-1, eel-1, his-56, his-55, his-46, his-45, F14F7.5, ift-43, fut-3,
acs-13, set-21, rpl-7A, eef-1A.2, pcrg-1, E04F6.6, aagr-3, coel-1, swsn-7, let-526, adm-2, twk-5, W06H8.6, W01D2.3, nhr-255, unc-76, scm-1, grk-1, F19C6.2, Y43F4A.4, csnk-1, rpl-12, lin-54, haf-9, rps-24,
pdl-1, T28B8.1, nra-3, F53C11.5, unc-60, F53E2.2, nlp-4, F59C6.18, sto-4, T26A8.4, pdtf-1, plrg-1, nrde-2, atad-3, wrt-3, mec-6, hsp-12.3, F38E11.9, F54D5.5, C04A2.15, fmo-2, ekl-5, set-20, prx-1, his-8,
his-7, mgrn-1, C03A3.2, supr-1, dnj-28, cey-1, srx-125, arf-1, W07G1.1, trap-3, sec-61.B, eelo-2, wip-1, larp-1, pqn-87, cmk-1, C17H11.4, malt-1, ceh-38, R13A5.7, unc-115, Y75B12B.11, W09C5.12, set-25, F54F2.6,
myrf-2, mau-2, D1046.2, xbp-1, C16C8.10, eor-2, npp-8, klp-13, vps-32.1, icd-1, C56C10.7, C06A6.2, lit-1, smg-8, K04B12.2, tyr-5, rsu-1, cox-5A, lec-3, K10C3.4, rps-19, hsr-9, his-60, his-59, npp-18,
his-9, his-26, his-25, his-14, his-13, his-10, F46H5.2, etfr-1, mai-2, egl-17, C18B12.4, B0546.4, Y43F8C.3, F21H12.3, daf-19, spat-3, F48C1.3, vps-39, ntl-2.1, Y97E10AR.1, hsp-16.41, hsp-16.2, col-85, age-1, nhr-48,
hmg-1.2, ska-3, rps-12, nssp-50, unc-85, set-4, F21C10.10, Y57G11C.5, pab-2, tag-30, mans-3, let-92, ech-2, T22C1.11, zfp-3, apa-2, fbxl-4, F17E5.2, zip-2, T09B4.3, gpa-7, twk-48, pdhk-2, fust-1, trap-2,
sor-3, nhr-32, ile-2, nfm-1, anmt-2, T27A3.8, sec-61.G, F32D8.13, maco-1, fce-2, F48F5.8, W03C9.5, rpl-11.2, rab-7, mex-1, clec-122, gpb-1, F44E5.17, C01C4.3, ZC13.1, C02F12.8, Y39G10AR.11, tatn-1, srh-2, D2096.7,
C14A11.9, W02B3.3, rbc-1, rgs-6, abts-1, C04C11.25, F44E7.4, ceh-20, Y55B1AR.2, vang-1, otub-2, sld-2, R04E5.9, met-1, larp-5, imp-2, enpl-1, cnnm-2, C43E11.12, mob-3, K07C5.3, hmp-1, F55B11.5, anc-1, cdk-7,
rpm-1, usp-4, mog-4, ubql-1, pdi-3, F09E5.8, eat-6, lgg-1, dhhc-3, vha-12, dpsm-1, snx-17, mekk-3, W02D3.4, W02D3.13, F13E6.1, arrd-24, vab-10, nas-10, C14B9.3, dhhc-9, par-5, M117.3, ZK546.2, ZK546.19,
unc-73, jhdm-1, crt-1, cblc-1, T26C11.2, K08F11.1, ZK816.3, rpms-1, ubxn-3, F56H9.2, E01G4.3, clec-47, mnk-1, pdi-2, his-37, C50F4.6, nhr-47, dnj-19, ZK688.5, fahd-1, C29F7.3, C05D9.7, C02D5.2, sax-7, ric-3,
W09G10.9, tre-1, dad-1, nhr-49, unc-58, spig-12, his-44, his-43, his-16, his-15, his-12, his-11, rpa-2, R08C7.11, rpn-3, hsp-110, ubc-25, lin-42, hyl-2, epg-9, dpy-22, pir-2, ZK622.4, F18A11.2, C43G2.3,
ZK1010.10, C27C12.4, C27C12.1, C33A11.2, Y95B8A.6, pde-6, unc-108, D2062.1, tsr-2, set-26, hrpr-1, F13C5.1, Y57G11C.22, Y39A1A.22, Y39A1A.21, Y39A1A.20, mrpl-12, ife-4, unc-23, unc-11, nhr-41, tir-1, lin-23, myrf-1, bag-1,
B0035.21, wwp-1, cnk-1, ric-7, rpoa-1, mlk-1, glit-1, F20D12.12, dnj-14, czw-1, Y54G2A.26, gei-8, mek-5, C37A2.8, rps-10, tmem-39, dnj-5, C09E7.4, siah-1, his-54, his-53, his-52, his-51, his-22, his-21,
his-20, his-19, fbxl-2, lgl-1, cox-6A, calu-1, ubc-6, aka-1, pqn-39, F28H6.7, Y119C1B.10, rab-5, nmat-2, M60.6, F18H3.1, D1007.15, C18F10.7, F23B12.4, sup-37, unc-84, meic-1, uggt-1, rsp-2, rsp-1, daf-3,
dip-2, clec-126, bra-1, cmtr-1, rbf-1, F28C10.3, act-4, nhr-66, sym-4, ppat-1, klp-18, dpy-27, cogc-2, sws-1, Y50D4A.6, wrb-1, rsd-3, nhr-64, Y24D9A.7, wdr-23, rol-1, F32D8.7, F02E9.5, ZK1321.4, rme-1,
K04C1.2, his-34, his-33, his-30, his-29, spd-5, npp-6, hlh-11, C04B4.6, sem-5, Y87G2A.18, Y87G2A.1, T22C1.6, gst-27, gst-26, cgef-1, sec-61.A, rps-18, vav-1, C03A3.1, vha-1, sqv-3, sre-13, mvk-1, lpr-3,
catp-1, sav-1, rga-1, aars-1, C25A1.15, aha-1, Y48G10A.2, rab-14, nipi-3, col-185, viln-1, F56C9.10, F54E4.3, sucl-1, mep-1, ztf-9, ZK154.4, Y11D7A.7, mbk-1, F48F7.6, C46C2.2, tag-294, egl-3, T09B4.5, rpl-7,
rab-11.1, T26C11.9, ppm-1.A, ceh-39, wts-1, T20F10.2, nfya-1, math-46, lsd-1, mma-1, immt-1, F38B7.3, F38B7.17, C06B8.7, B0353.1, ogdh-1, F31E3.6, ZC443.3, Y44E3A.1, tlp-1, epg-2, pkhm-2, sdc-2, cgh-1, C18B2.4,
C07H6.9, lim-9, F54D5.9, dnj-13, M163.8, gfi-3, W05H9.4, ugtp-1, sma-2, mpz-3, vps-51, lin-35, gcy-28, smvt-1, egl-4, ain-2, Y62E10A.23, Y62E10A.20, rab-19, dsh-1, vamp-8, W09G12.9, tram-1, F07H5.13, C24F3.2,
top-2, npp-3, taf-5, F30F8.5, cpz-1, crh-2, F53C3.6, tpan-1, Y44A6D.1, utx-1, pcyt-2.1, faxc-2, taf-12, pfn-2, F47D12.9, snr-4, acy-1, sdha-1, isp-1, islo-1, rps-16, rnf-121, mut-15, fib-1, C16C10.4,
C07G1.15, suca-1, pqn-21, lec-1, K05F1.6, Y55F3AR.2, cct-8, K02A6.3, nhr-40, hlh-2, pde-2, nol-10, cec-5, K10B2.4, snrp-40.1, pph-5, lin-28, F08G12.3, srsx-7, ubq-1, srm-3, rga-8, hst-6, gmeb-1, amph-1,
smrd-1, enu-3.1, selt-1.1, srx-115, F54B11.11, pek-1, T03F1.6, rocf-1, pqn-71, vha-13, mask-1, cept-2, rabr-1, dmd-9, Y62H9A.9, saeg-2, C15H9.4, vha-8, C17H12.2, elt-1, nduc-2, Y71H2AM.20, mdt-19, cox-6B, apb-1,
inx-2, csp-2, cpt-2, C08F8.9, nfki-1, tmie-1, hex-3, fbxb-85, kcc-2, exos-3, mzt-1, hsp-90, enu-3.3, C47E8.4, C47E8.11, uncp-18, snt-3, rho-1, ears-2, ins-13, C46F11.4, gldi-8, tba-7, swsn-3, T25D1.3,
unc-62, aat-3, dim-1, Y71F9AL.9, rpl-10a, ptr-15, lin-40, let-99, hsb-1, C11E4.8, Y53F4B.26, K11D2.4, ZC443.2, erd-2.1, vig-1, sap-140, B0205.9, atf-6, M03F4.4, unc-33, flcn-1, sur-5, Y20F4.4, rbr-2, try-6,
atgp-2, ZC395.11, tnt-2, F55C10.5, cnb-1, eif-3.B, ztf-13, npr-23, M163.11, M04B2.4, lin-36, chmp-7, rpl-22, ify-1, clec-12, prp-19, K10D2.5, emb-1, Y56A3A.33, Y45G5AM.9, tric-1B.1, sar-1, R07E3.4, maa-1, klp-7,
dcp-66, C18D11.3, aqp-9, algn-5, akt-2, unc-37, klc-2, enu-3.5, cec-7, aak-2, tomm-20, T28D9.11, T28D9.1, T24D8.6, scd-1, F57A10.2, Y4C6B.3, sop-2, sec-3, rab-18, par-2, mlcd-1, kin-19, kbp-4, his-40,
his-38, F08G2.5, znf-782, dhs-25, D1005.4, D1005.10, abl-1, ugt-50, rbg-1, pqn-59, plp-2, nep-26, mdt-22, osgn-1, F22D3.4, clpp-1, T04D3.5, ser-2, K02D10.3, K02D10.1, gcy-35, unc-40, npp-7, cnx-1, ttr-57,
lin-13, F46B3.23, F13H8.2, dnj-20, C09B9.7, T02G5.15, T02G5.14, T28B11.1, ost-1, K05C4.7, mboa-7, git-1, pole-3, nduf-2.2, dlc-1, ccar-1, ogt-1, nsf-1, F46H5.3, mstr-1, W03F8.4, lmp-1, lam-1, eif-3.C, eef-1G,
ctf-4, zip-9, unc-97, F17C11.26, R186.8, R186.3, lin-46, sri-16, mct-6, pde-4, mrps-35

Factor: pqn-85 (Nipped-B-like protein scc-2)
